tocopherol C-methyltransferase activity
Arabidopsis thaliana, Gene Ontology annotations

Catalysis of the reaction: gamma-tocopherol + S-adenosyl-L-methionine = (+)-alpha-tocopherol + H+ + S-adenosyl-L-homocysteine. This reaction can also use delta-tocopherol, gamma-tocotrienol and delta-tocotrienol as substrates.

Identifier: GO:0050342
Synonyms: gamma-tocopherol methyltransferase activity; tocopherol O-methyltransferase activity
Parent terms: is a O-methyltransferase activity
Aspect: molecular function
Evidence codes: IDA direct assay; IEA electronic annotation

Genes annotated directly (1):
- G-TMT (gamma-tocopherol methyltransferase): enables, IDA PMID:12492478; IEA
